# cytolytic granule

Organism: Homo sapiens
Source: Harmonizome dataset COMPARTMENTS Text-mining Protein Localization Evidence Scores
Set type: cellular component
Association: protein-cellular component associations from automated text-mining of biomedical literature
Measurement: association by text-mining

A specialized secretory lysosome that is present in cells with cytolytic capability such as cytotoxic T lymphocytes and natural killer cells. Cytolytic granules mediate the storage and regulated excretion of lytic molecules for killing of target cells. (Gene Ontology, GO_0044194)

Genes (68):
- PRF1 (perforin 1)
- GNLY (granulysin)
- GZMB (granzyme B)
- GZMA (granzyme A)
- TIA1 (TIA1 cytotoxic granule associated RNA binding protein)
- RNF19B (ring finger protein 19B)
- CD226 (CD226 molecule)
- FASLG (Fas ligand)
- GZMM (granzyme M)
- GZMK (granzyme K)
- NCR1 (natural cytotoxicity triggering receptor 1)
- CD4 (CD4 molecule)
- IL2 (interleukin 2)
- NCAM1 (neural cell adhesion molecule 1)
- KLRC1 (killer cell lectin like receptor C1)
- UNC13D (unc-13 homolog D)
- KLRK1 (killer cell lectin like receptor K1)
- YJU2B (YJU2 splicing factor homolog B)
- KLRD1 (killer cell lectin like receptor D1)
- GLIS2 (GLIS family zinc finger 2)
- DOCK8 (dedicator of cytokinesis 8)
- LAMP1 (lysosome associated membrane protein 1)
- PIP5K1A (phosphatidylinositol-4-phosphate 5-kinase type 1 alpha)
- RNF19A (ring finger protein 19A, RBR E3 ubiquitin protein ligase)
- UCKL1 (uridine-cytidine kinase 1 like 1)
- ITGAE (integrin subunit alpha E)
- ICAM1 (intercellular adhesion molecule 1)
- SERPINB9 (serpin family B member 9)
- RAB27A (RAB27A, member RAS oncogene family)
- KLRC2 (killer cell lectin like receptor C2)
- CORO1C (coronin 1C)
- CD244 (CD244 molecule)
- CXCR3 (C-X-C motif chemokine receptor 3)
- TIAL1 (TIA1 cytotoxic granule associated RNA binding protein like 1)
- SVIL (supervillin)
- CD27 (CD27 molecule)
- CD8A (CD8 subunit alpha)
- EOMES (eomesodermin)
- ETV3 (ETS variant transcription factor 3)
- CAMP (cathelicidin antimicrobial peptide)
- KIR3DL2 (killer cell immunoglobulin like receptor, three Ig domains and long cytoplasmic tail 2)
- PIP4K2A (phosphatidylinositol-5-phosphate 4-kinase type 2 alpha)
- KSR1 (kinase suppressor of ras 1)
- CCL5 (C-C motif chemokine ligand 5)
- CD58 (CD58 molecule)
- CTSC (cathepsin C)
- CD200 (CD200 molecule)
- CMA1 (chymase 1)
- KIR2DL1 (killer cell immunoglobulin like receptor, two Ig domains and long cytoplasmic tail 1)
- CD19 (CD19 molecule)
- CXCL11 (C-X-C motif chemokine ligand 11)
- CD80 (CD80 molecule)
- CORO1A (coronin 1A)
- SERPINB1 (serpin family B member 1)
- RAB27B (RAB27B, member RAS oncogene family)
- ITGAL (integrin subunit alpha L)
- WASH7P (WASP family homolog 7, pseudogene)
- WASH6P (WASP family homolog 6, pseudogene)
- ITK (IL2 inducible T cell kinase)
- WASHC1 (WASH complex subunit 1)
- CCL3 (C-C motif chemokine ligand 3)
- HLA-E (major histocompatibility complex, class I, E)
- ICAM2 (intercellular adhesion molecule 2)
- UNC13B (unc-13 homolog B)
- DMPK (DM1 protein kinase)
- DHX9 (DExH-box helicase 9)
- PPP1R9B (protein phosphatase 1 regulatory subunit 9B)
- MAF (MAF bZIP transcription factor)
